Relations of Homo sapiens GTPBP4 in curated interaction databases, through Pathway Commons

GTPBP4 interacts with AATF (BioGRID) [PMID 31363146]; ABT1 (BioGRID) [PMID 33961781]; ACE2 (BioGRID) [PMID 36057605]; ACTC1 (BioGRID) [PMID 30890647]; ADARB1 (BioGRID) [PMID 33961781]; ANAPC15 (BioGRID) [PMID 33961781]; ANLN (BioGRID) [PMID 31586073]; ANOS1 (BioGRID) [PMID 33961781]; APEX1 (BioGRID) [PMID 34079125]; ATP1A1 (BioGRID) [PMID 35681168]; AURKAIP1 (IntAct/BioGRID) [PMID 29568061]; AURKB (IntAct/BioGRID) [PMID 29568061]; AZGP1 (BioGRID) [PMID 24778252]; BCR (IntAct/BioGRID) [PMID 32707033]; BET1 (IntAct/BioGRID) [PMID 29568061]; BEX1 (BioGRID) [PMID 33961781]; BIRC3 (BioGRID) [PMID 30948266]; BMI1 (IntAct) [PMID 34316702]; BMP4 (BioGRID) [PMID 27684187]; BRD2 (BioGRID) [PMID 31753913]; BRD3 (BioGRID) [PMID 30554943]; BRD4 (BioGRID) [PMID 30554943, 31239290, 31753913, 32416067]; BRD7 (BioGRID) [PMID 30940648]; BRIX1 (BioGRID) [PMID 26344197]; C1orf35 (BioGRID) [PMID 24981860].
GTPBP4 interacts with CAND1 (IntAct/BioGRID) [PMID 21145461]; CBX8 (IntAct/BioGRID) [PMID 21282530]; CCDC140 (BioGRID) [PMID 33961781]; CCNF (BioGRID) [PMID 33729478, 36114006]; CDK7 (IntAct/BioGRID) [PMID 29568061]; CDX1 (IntAct/BioGRID) [PMID 28514442]; CEBPZ (BioGRID) [PMID 26344197]; CENPA (BioGRID) [PMID 34079125]; CFTR (IntAct) [PMID 36012204]; CHCHD1 (BioGRID) [PMID 32877691]; CHD3 (BioGRID) [PMID 28977666]; CHD4 (BioGRID) [PMID 28977666]; CHMP4B (BioGRID) [PMID 31586073]; CIAO1 (IntAct/BioGRID) [PMID 24981860]; CIT (BioGRID) [PMID 31586073]; CNBP (IntAct/BioGRID) [PMID 28514442, 33961781]; COIL (BioGRID) [PMID 34079125]; COL8A1 (BioGRID) [PMID 33961781]; COPB1 (IntAct/BioGRID) [PMID 32296183]; COPS5 (IntAct/BioGRID) [PMID 21145461]; CSNK1D (BioGRID) [PMID 24981860]; CSNK2A2 (IntAct/BioGRID) [PMID 23455922, 32707033]; CTCF (BioGRID) [PMID 35271311]; CUL7 (BioGRID) [PMID 24711643]; DCAF13 (BioGRID) [PMID 24981860].
GTPBP4 interacts with DCAF4 (BioGRID) [PMID 37689310]; DDRGK1 (BioGRID) [PMID 32807901]; DDX18 (BioGRID) [PMID 26344197]; DDX21 (BioGRID) [PMID 33961781]; DDX23 (BioGRID) [PMID 34079125]; DDX24 (BioGRID) [PMID 26344197]; DDX39B (BioGRID) [PMID 35973989]; DDX47 (BioGRID) [PMID 26344197]; DDX5 (BioGRID) [PMID 26344197]; DDX55 (BioGRID) [PMID 26344197]; DDX56 (BioGRID) [PMID 24981860, 26344197]; DGCR8 (IntAct/BioGRID) [PMID 28514442, 33961781]; DICER1 (BioGRID) [PMID 24778252]; DKC1 (BioGRID) [PMID 26344197]; DNAJB6 (BioGRID) [PMID 33957083]; DNAJC2 (BioGRID) [PMID 33957083]; DNAJC22 (BioGRID) [PMID 33961781]; DNAJC9 (BioGRID) [PMID 33957083]; DOT1L (BioGRID) [PMID 35850772]; DRG1 (BioGRID) [PMID 35271311]; EBNA1BP2 (BioGRID) [PMID 26344197]; ECT2 (BioGRID) [PMID 31586073]; EEA1 (IntAct/BioGRID) [PMID 29568061]; EED (IntAct/BioGRID) [PMID 24457600, 26496610]; EFTUD2 (BioGRID) [PMID 28515276].
GTPBP4 interacts with EIF2AK2 (IntAct/BioGRID) [PMID 21903422, 32707033]; EIF3E (IntAct/BioGRID) [PMID 26496610]; EIF6 (IntAct/BioGRID) [PMID 17353931, 24778252, 34079125]; EN1 (IntAct/BioGRID) [PMID 35140242]; EP300 (BioGRID) [PMID 33742100]; EPHA1 (IntAct/BioGRID) [PMID 35384245]; ESR1 (IntAct/BioGRID) [PMID 21182205, 33731348]; ESR2 (IntAct) [PMID 21182203]; ETV3 (IntAct/BioGRID) [PMID 35140242]; EWSR1 (BioGRID) [PMID 24999758]; EZH1 (BioGRID) [PMID 33961781]; FAM98A (BioGRID) [PMID 24981860]; FANCD2 (BioGRID) [PMID 31180492]; FBL (IntAct/BioGRID) [PMID 26344197, 29568061]; FBXO32 (BioGRID) [PMID 33462405]; FBXW7 (BioGRID) [PMID 33658012]; FGF3 (IntAct/BioGRID) [PMID 28514442]; FGF8 (IntAct/BioGRID) [PMID 28514442]; FGFBP1 (BioGRID) [PMID 33961781]; FIZ1 (BioGRID) [PMID 24981860]; FN1 (IntAct/BioGRID) [PMID 19738201]; FSCN1 (BioGRID) [PMID 31298480]; FZR1 (BioGRID) [PMID 33306668]; G3BP1 (IntAct) [PMID 34901782]; G3BP2 (IntAct/BioGRID) [PMID 34901782, 35271311].
GTPBP4 interacts with GABARAPL2 (IntAct) [PMID 20562859]; GAGE2D (BioGRID) [PMID 33961781]; GAGE8 (BioGRID) [PMID 33961781]; GGA1 (IntAct) [PMID 37219487]; GGA2 (IntAct) [PMID 37219487]; GLDC (BioGRID) [PMID 34244482]; GLI4 (BioGRID) [PMID 33961781]; GNL2 (BioGRID) [PMID 26344197, 33961781]; GNL3L (BioGRID) [PMID 26344197]; GPATCH4 (IntAct/BioGRID) [PMID 28514442, 33961781]; GRB10 (IntAct/BioGRID) [PMID 31980649]; GRB7 (BioGRID) [PMID 34718347]; GRWD1 (BioGRID) [PMID 26344197]; H1-1 (IntAct/BioGRID) [PMID 26186194, 28514442, 33961781]; H1-4 (BioGRID) [PMID 33961781]; H1-6 (IntAct/BioGRID) [PMID 28514442, 33961781]; H1-8 (BioGRID) [PMID 33961781]; H2AC11 (BioGRID) [PMID 33961781]; H2AC13 (BioGRID) [PMID 33961781]; H2AC15 (BioGRID) [PMID 33961781]; H2AC16 (BioGRID) [PMID 33961781]; H2AC17 (BioGRID) [PMID 33961781]; H3C1 (IntAct/BioGRID) [PMID 29568061, 36089195]; H3C10 (IntAct/BioGRID) [PMID 29568061, 36089195]; H3C11 (IntAct/BioGRID) [PMID 29568061, 36089195].
GTPBP4 interacts with H3C12 (IntAct/BioGRID) [PMID 29568061, 36089195]; H3C2 (IntAct/BioGRID) [PMID 29568061, 36089195]; H3C3 (IntAct/BioGRID) [PMID 29568061, 36089195]; H3C4 (IntAct/BioGRID) [PMID 29568061, 36089195]; H3C6 (IntAct/BioGRID) [PMID 29568061, 36089195]; H3C7 (IntAct/BioGRID) [PMID 29568061, 36089195]; H3C8 (IntAct/BioGRID) [PMID 29568061, 36089195]; H4C1 (BioGRID) [PMID 30804502]; H4C11 (BioGRID) [PMID 30804502]; H4C12 (BioGRID) [PMID 30804502]; H4C13 (BioGRID) [PMID 30804502]; H4C14 (BioGRID) [PMID 30804502]; H4C15 (BioGRID) [PMID 30804502]; H4C16 (BioGRID) [PMID 30804502]; H4C2 (BioGRID) [PMID 30804502]; H4C3 (BioGRID) [PMID 30804502]; H4C4 (BioGRID) [PMID 30804502]; H4C5 (BioGRID) [PMID 30804502]; H4C6 (BioGRID) [PMID 30804502]; H4C8 (BioGRID) [PMID 30804502]; H4C9 (BioGRID) [PMID 30804502]; HABP4 (BioGRID) [PMID 28695742]; HBP1 (BioGRID) [PMID 29911972]; HMGN4 (BioGRID) [PMID 33961781]; HNF4A (BIND) [PMID 14988562].
GTPBP4 interacts with HNRNPCL2 (BioGRID) [PMID 33961781]; HNRNPH1 (BioGRID) [PMID 26760575]; HNRNPU (IntAct/BioGRID) [PMID 26496610]; HOXA5 (BioGRID) [PMID 24981860]; HTT (IntAct) [PMID 32814053]; IFI16 (IntAct/BioGRID) [PMID 25665578, 25693804]; IFRD1 (BioGRID) [PMID 24778252]; IL17B (BioGRID) [PMID 33961781]; ILF2 (IntAct/BioGRID) [PMID 26186194, 28514442, 33961781]; ILF3 (BioGRID) [PMID 33961781, 35271311]; IMP3 (BioGRID) [PMID 26344197]; ING4 (BioGRID) [PMID 31754246]; ITFG1 (BioGRID) [PMID 25437307]; JUN (IntAct) [PMID 25609649]; KBTBD4 (BioGRID) [PMID 33417871]; KCTD2 (BioGRID) [PMID 24778252]; KDF1 (BioGRID) [PMID 32239614]; KIF11 (IntAct/BioGRID) [PMID 26496610]; KIF14 (BioGRID) [PMID 31586073]; KIF20A (BioGRID) [PMID 31586073]; KIF23 (BioGRID) [PMID 31586073]; KLF12 (IntAct/BioGRID) [PMID 35140242]; KLF15 (IntAct/BioGRID) [PMID 35140242]; KLF16 (IntAct/BioGRID) [PMID 35140242]; KLF5 (IntAct/BioGRID) [PMID 35140242].
GTPBP4 interacts with KLF6 (IntAct/BioGRID) [PMID 35140242]; KLF8 (IntAct/BioGRID) [PMID 35140242]; KLF9 (IntAct/BioGRID) [PMID 35140242]; KPNA1 (BioGRID) [PMID 33961781]; KRR1 (BioGRID) [PMID 33961781]; LARP7 (BioGRID) [PMID 29845934]; LGALS9 (BioGRID) [PMID 31995728]; LHX1 (IntAct/BioGRID) [PMID 35140242]; LHX2 (IntAct/BioGRID) [PMID 35140242]; LHX3 (IntAct/BioGRID) [PMID 35140242]; LHX4 (IntAct/BioGRID) [PMID 35140242]; LIN28A (IntAct/BioGRID) [PMID 33961781, 34816099]; LLGL2 (IntAct/BioGRID) [PMID 28514442]; LMNB1 (BioGRID) [PMID 35271311]; LRRC59 (BioGRID) [PMID 32788342]; LRRK2 (IntAct) [PMID 31046837]; LYAR (IntAct/BioGRID) [PMID 17353931, 33961781]; MACROH2A2 (IntAct/BioGRID) [PMID 28514442]; MAFB (BioGRID) [PMID 31822558]; MAGEB10 (IntAct/BioGRID) [PMID 28514442, 33961781]; MAGEB2 (BioGRID) [PMID 33961781]; MAK16 (IntAct/BioGRID) [PMID 28514442]; MAPRE1 (BioGRID) [PMID 35271311]; MAST1 (IntAct/BioGRID) [PMID 32707033]; MATR3 (BioGRID) [PMID 29511296].
GTPBP4 interacts with MECOM (BioGRID) [PMID 30462309]; MECP2 (IntAct/BioGRID) [PMID 28514442, 33961781]; MED20 (BioGRID) [PMID 26344197]; MEN1 (BioGRID) [PMID 35850772]; MEPCE (BioGRID) [PMID 29845934]; METAP2 (BioGRID) [PMID 35271311]; MKI67 (IntAct/BioGRID) [PMID 26949251]; MNDA (IntAct/BioGRID) [PMID 25665578]; MPHOSPH10 (BioGRID) [PMID 26344197]; MRPL2 (BioGRID) [PMID 26344197]; MRTO4 (IntAct/BioGRID) [PMID 24778252, 26344197, 28514442, 33961781]; MTF1 (BioGRID) [PMID 28416769]; MYBBP1A (BioGRID) [PMID 33961781]; MYC (BioGRID) [PMID 29467282, 30415952, 35013218, 36424410]; MYCN (BioGRID) [PMID 35013218]; MYO6 (BioGRID) [PMID 26950368]; NAA40 (BioGRID) [PMID 33916271]; NCL (BioGRID) [PMID 27049334]; NDN (IntAct/BioGRID) [PMID 32529326]; NEIL1 (BioGRID) [PMID 33961781]; NF2 (IntAct) [PMID 17210637]; NFATC4 (IntAct/BioGRID) [PMID 35140242]; NFX1 (BioGRID) [PMID 31059266]; NHLH1 (IntAct/BioGRID) [PMID 35140242]; NIFK (IntAct/BioGRID) [PMID 26186194, 28514442, 34079125].
GTPBP4 interacts with NLE1 (BioGRID) [PMID 37689310]; NMD3 (BioGRID) [PMID 26344197]; NOC2L (BioGRID) [PMID 26344197]; NOL12 (IntAct/BioGRID) [PMID 26186194, 28514442]; NOP2 (BioGRID) [PMID 26344197]; NOP53 (IntAct/BioGRID) [PMID 26344197, 28514442]; NOP56 (IntAct/BioGRID) [PMID 26344197, 26496610, 34079125]; NOP58 (BioGRID) [PMID 26344197]; NPM1 (IntAct/BioGRID) [PMID 26186194, 26496610, 28514442, 33961781, 35271311]; NPM3 (BioGRID) [PMID 33961781]; NR2C2 (BioGRID) [PMID 30463901]; NSA2 (IntAct/BioGRID) [PMID 26186194, 26344197, 28514442, 33961781]; NSD2 (BioGRID) [PMID 31248990]; NSRP1 (BioGRID) [PMID 24981860]; NTRK1 (BioGRID) [PMID 25921289]; NUPR1 (BioGRID) [PMID 32780723]; OAS3 (IntAct/BioGRID) [PMID 21903422, 30833792]; OBSL1 (BioGRID) [PMID 24711643]; PARP1 (BioGRID) [PMID 34079125]; PES1 (BioGRID) [PMID 25825154, 26344197]; PIK3CB (IntAct/BioGRID) [PMID 32707033]; PINX1 (IntAct/BioGRID) [PMID 17353931]; PIP4K2A (BioGRID) [PMID 24981860]; PLEKHA4 (BioGRID) [PMID 31091453]; PNMA2 (BioGRID) [PMID 24778252, 33961781].
GTPBP4 interacts with PNMA8A (BioGRID) [PMID 33961781]; POLR1C (BioGRID) [PMID 26344197]; POLR1E (BioGRID) [PMID 34079125]; POLR1G (BioGRID) [PMID 34079125]; POP1 (BioGRID) [PMID 24778252, 24981860]; PPAN (IntAct/BioGRID) [PMID 28514442]; PPARG (BioGRID) [PMID 30699358]; PRC1 (BioGRID) [PMID 31586073]; PREB (IntAct/BioGRID) [PMID 30021884]; PRKDC (IntAct/BioGRID) [PMID 30021884]; PRKN (BioGRID) [PMID 33305682, 35509820]; PRKRA (BioGRID) [PMID 24778252, 33961781]; PRMT1 (BioGRID) [PMID 34728620]; PSENEN (BioGRID) [PMID 33961781]; PSKH1 (IntAct/BioGRID) [PMID 32707033]; PSME3 (BioGRID) [PMID 24778252]; PSPC1 (BioGRID) [PMID 35271311]; PTK2 (IntAct/BioGRID) [PMID 32707033]; PUM3 (IntAct/BioGRID) [PMID 26344197, 28514442]; PURG (BioGRID) [PMID 33961781]; PWP1 (BioGRID) [PMID 26344197]; PYHIN1 (IntAct/BioGRID) [PMID 25665578, 28077445]; RAB11A (IntAct/BioGRID) [PMID 29568061]; RAB5A (IntAct/BioGRID) [PMID 29568061]; RAB9A (IntAct/BioGRID) [PMID 29568061].
GTPBP4 interacts with RACK1 (BioGRID) [PMID 35271311]; RAF1 (BioGRID) [PMID 36244648]; RANBP9 (BioGRID) [PMID 35833506]; RARA (BioGRID) [PMID 26186194, 26496610, 28514442, 33961781, 35271311]; RBM34 (IntAct/BioGRID) [PMID 28514442, 33961781]; RBM39 (BioGRID) [PMID 35271311]; RBM4 (IntAct/BioGRID) [PMID 28514442]; RBM42 (BioGRID) [PMID 35271311]; RBM4B (BioGRID) [PMID 33961781]; RBM8A (BioGRID) [PMID 35271311]; RC3H1 (BioGRID) [PMID 30209976]; RC3H2 (BioGRID) [PMID 30209976]; RCHY1 (BioGRID) [PMID 34091597]; REXO4 (BioGRID) [PMID 33961781]; RHOA (BioGRID) [PMID 31871319]; RHOB (BioGRID) [PMID 34079125]; RIOK1 (BioGRID) [PMID 21081503]; RNF113A (BioGRID) [PMID 35819319]; RNF151 (BioGRID) [PMID 33961781]; RNF2 (BioGRID) [PMID 24457600]; RNF4 (BioGRID) [PMID 32521226]; RPF2 (BioGRID) [PMID 26344197]; RPL10 (IntAct/BioGRID) [PMID 26496610, 33961781]; RPL10A (BioGRID) [PMID 26186194, 33961781]; RPL11 (BioGRID) [PMID 33961781, 35271311].
GTPBP4 interacts with RPL13 (BioGRID) [PMID 33961781]; RPL13A (BioGRID) [PMID 33961781]; RPL14 (IntAct/BioGRID) [PMID 26186194, 28514442, 33961781]; RPL15 (BioGRID) [PMID 33961781]; RPL17 (BioGRID) [PMID 33961781]; RPL18 (IntAct/BioGRID) [PMID 28514442, 33961781]; RPL18A (IntAct/BioGRID) [PMID 28514442]; RPL19 (BioGRID) [PMID 33961781]; RPL22 (BioGRID) [PMID 33961781]; RPL23A (BioGRID) [PMID 33961781]; RPL26L1 (BioGRID) [PMID 33961781]; RPL27 (BioGRID) [PMID 26344197]; RPL28 (BioGRID) [PMID 33961781]; RPL3 (BioGRID) [PMID 33961781]; RPL30 (IntAct/BioGRID) [PMID 28514442, 33961781]; RPL31 (BioGRID) [PMID 33961781, 34079125]; RPL35 (BioGRID) [PMID 33961781]; RPL36 (BioGRID) [PMID 26344197, 33961781]; RPL37A (IntAct/BioGRID) [PMID 28514442]; RPL4 (BioGRID) [PMID 26344197, 33961781]; RPL5 (BioGRID) [PMID 35271311]; RPL6 (BioGRID) [PMID 26344197]; RPL7A (BioGRID) [PMID 33961781]; RPL7L1 (BioGRID) [PMID 24981860]; RPL8 (BioGRID) [PMID 33961781].
GTPBP4 interacts with RPLP0 (BioGRID) [PMID 33961781]; RPS10 (BioGRID) [PMID 33961781]; RPS14 (IntAct/BioGRID) [PMID 28514442]; RPS16 (BioGRID) [PMID 35271311]; RPS19 (BioGRID) [PMID 33961781]; RPS2 (BioGRID) [PMID 33961781]; RPS24 (BioGRID) [PMID 34079125]; RPS3A (BioGRID) [PMID 33961781]; RPS6 (IntAct/BioGRID) [PMID 29568061, 33961781]; RPS8 (BioGRID) [PMID 33961781]; RPSA (BioGRID) [PMID 33961781]; RPSA2 (BioGRID) [PMID 33961781]; RRP1B (IntAct/BioGRID) [PMID 20926688, 24981860]; RRP8 (IntAct/BioGRID) [PMID 28514442, 33961781]; RRS1 (IntAct/BioGRID) [PMID 26344197, 28514442, 33961781]; RYBP (IntAct) [PMID 34316702]; SART3 (IntAct/BioGRID) [PMID 28514442, 33961781]; SDAD1 (BioGRID) [PMID 26344197]; SERBP1 (BioGRID) [PMID 28695742]; SERF2 (BioGRID) [PMID 33961781]; SIRT6 (BioGRID) [PMID 34244565]; SIRT7 (BioGRID) [PMID 22586326]; SLX4 (BioGRID) [PMID 37071664]; SNIP1 (BioGRID) [PMID 24981860, 30404004]; SNRNP70 (BioGRID) [PMID 29802200].
GTPBP4 interacts with SNW1 (IntAct/BioGRID) [PMID 20467437]; SOX15 (IntAct/BioGRID) [PMID 35140242]; SOX17 (IntAct/BioGRID) [PMID 35140242]; SOX2 (IntAct/BioGRID) [PMID 34732716, 35140242]; SOX4 (IntAct/BioGRID) [PMID 35140242]; SP100 (IntAct/BioGRID) [PMID 24981860]; SP110 (BioGRID) [PMID 31753913]; SPCS1 (BioGRID) [PMID 33961781]; SRP14 (BioGRID) [PMID 33961781]; SRP19 (BioGRID) [PMID 35271311]; SRP68 (IntAct/BioGRID) [PMID 28514442, 35271311]; SRP72 (BioGRID) [PMID 35271311]; SRP9 (BioGRID) [PMID 35271311]; SRPK1 (IntAct/BioGRID) [PMID 32707033]; SRPK2 (IntAct/BioGRID) [PMID 26167880, 32707033, 33961781]; SRPK3 (IntAct/BioGRID) [PMID 32707033]; SRSF1 (BioGRID) [PMID 33961781]; SRSF5 (BioGRID) [PMID 33961781]; SRSF6 (BioGRID) [PMID 33961781]; STAU1 (BioGRID) [PMID 24778252, 29395067, 30948266]; STIP1 (BioGRID) [PMID 33239621]; SURF6 (BioGRID) [PMID 33961781]; SUZ12 (BioGRID) [PMID 24457600]; SYK (IntAct/BioGRID) [PMID 32707033]; TBL3 (BioGRID) [PMID 26344197].
GTPBP4 interacts with TEK (IntAct/BioGRID) [PMID 35384245]; TGFBR2 (BioGRID) [PMID 28443643]; TGOLN2 (IntAct/BioGRID) [PMID 29568061]; TIPARP (BioGRID) [PMID 35439318]; TLX3 (IntAct/BioGRID) [PMID 35140242]; TMEM192 (BioGRID) [PMID 33545068]; TP53 (BioGRID) [PMID 20308539, 32807901]; TRIM25 (BioGRID) [PMID 29117863]; TRIM67 (BioGRID) [PMID 36215168]; TRIM7 (BioGRID) [PMID 32853985]; TXNIP (BioGRID) [PMID 29378950]; UBE2O (BioGRID) [PMID 36273042]; UFL1 (BioGRID) [PMID 32807901]; USP53 (BioGRID) [PMID 35654790]; USP7 (BioGRID) [PMID 36243803]; UTP14A (BioGRID) [PMID 26344197]; UTP23 (BioGRID) [PMID 33961781]; UTP3 (BioGRID) [PMID 26344197]; VCAM1 (IntAct/BioGRID) [PMID 19738201]; WDR12 (BioGRID) [PMID 26344197]; WDR3 (BioGRID) [PMID 26344197]; WDR36 (BioGRID) [PMID 26344197]; WDR46 (BioGRID) [PMID 28514442]; WDR5 (BioGRID) [PMID 33022573]; YBX1 (IntAct) [PMID 25497084].
GTPBP4 interacts with YWHAG (HPRD) [PMID 15324660]; ZBTB2 (BioGRID) [PMID 33301849]; ZBTB47 (BioGRID) [PMID 33961781]; ZBTB48 (IntAct/BioGRID) [PMID 28514442]; ZC3H10 (BioGRID) [PMID 33961781]; ZC3H18 (BioGRID) [PMID 29298432]; ZC3H3 (IntAct/BioGRID) [PMID 26186194, 28514442, 33961781]; ZC3HAV1 (IntAct/BioGRID) [PMID 28514442, 33961781]; ZDHHC5 (IntAct) [PMID 31402609]; ZNF2 (IntAct/BioGRID) [PMID 28514442]; ZNF330 (BioGRID) [PMID 34079125]; ZNF346 (BioGRID) [PMID 33961781]; ZNF467 (BioGRID) [PMID 33961781]; ZNF48 (BioGRID) [PMID 33961781]; ZNF512 (IntAct/BioGRID) [PMID 28514442, 33961781]; ZNF524 (BioGRID) [PMID 33961781]; ZNF574 (BioGRID) [PMID 33961781]; ZNF668 (BioGRID) [PMID 33961781]; ZNF692 (IntAct/BioGRID) [PMID 28514442, 33961781]; ZRANB1 (BioGRID) [PMID 35944360]; ZRSR2 (BioGRID) [PMID 26186194].